Organism: Homo sapiens
Source: GeneSigDB
Tissue: Breast
Study organism: Human
Platform: affy_U133A
Source paper: PMID 18304324, GeneList1

Genes (111):
- ORC6 (origin recognition complex subunit 6)
- IGHA1 (immunoglobulin heavy constant alpha 1)
- TIMM17A (translocase of inner mitochondrial membrane 17A)
- NUS1 (NUS1 dehydrodolichyl diphosphate synthase subunit)
- CRYAA (crystallin alpha A)
- RNF208 (ring finger protein 208)
- COG8 (component of oligomeric golgi complex 8)
- CENPN (centromere protein N)
- ZC3H7B (zinc finger CCCH-type containing 7B)
- RACGAP1 (Rac GTPase activating protein 1)
- NFYC (nuclear transcription factor Y subunit gamma)
- AE000661.28
- AHCYL1 (adenosylhomocysteinase like 1)
- PRRG3 (proline rich and Gla domain 3)
- ACBD3 (acyl-CoA binding domain containing 3)
- DBF4 (DBF4-CDC7 kinase regulatory subunit)
- NOC2L (NOC2 like nucleolar associated transcriptional repressor)
- SCAMP2 (secretory carrier membrane protein 2)
- CDKN3 (cyclin dependent kinase inhibitor 3)
- CAND1 (cullin associated and neddylation dissociated 1)
- ZBTB11 (zinc finger and BTB domain containing 11)
- SFI1 (SFI1 centrin binding protein)
- ESPL1 (extra spindle pole bodies like 1, separase)
- FANCI (FA complementation group I)
- STAT5A (signal transducer and activator of transcription 5A)
- MRE11 (MRE11 double strand break repair nuclease)
- LST1 (leukocyte specific transcript 1)
- ARHGAP15 (Rho GTPase activating protein 15)
- RP11-347C12.2
- LARP4B (La ribonucleoprotein 4B)
- DIPK1A (divergent protein kinase domain 1A)
- KLHL20 (kelch like family member 20)
- DDX31 (DEAD-box helicase 31)
- CENPU (centromere protein U)
- SHCBP1 (SHC binding and spindle associated 1)
- SNAI2 (snail family transcriptional repressor 2)
- DNAJC16 (DnaJ heat shock protein family (Hsp40) member C16)
- CD28 (CD28 molecule)
- ALPL (alkaline phosphatase, biomineralization associated)
- STX4 (syntaxin 4)
- IGHV3-9 (immunoglobulin heavy variable 3-9)
- TXNIP (thioredoxin interacting protein)
- RRM2 (ribonucleotide reductase regulatory subunit M2)
- RPL26P30 (ribosomal protein L26 pseudogene 30)
- SRPRA (SRP receptor subunit alpha)
- MEX3D (mex-3 RNA binding family member D)
- TFB1M (transcription factor B1, mitochondrial)
- ZCCHC10 (zinc finger CCHC-type containing 10)
- SELE (selectin E)
- TREX1 (three prime repair exonuclease 1)
- CBX3 (chromobox 3)
- IGHG1 (immunoglobulin heavy constant gamma 1 (G1m marker))
- DSN1 (DSN1 component of MIS12 kinetochore complex)
- POLR1G (RNA polymerase I subunit G)
- KIF14 (kinesin family member 14)
- DHFR (dihydrofolate reductase)
- CTSZ (cathepsin Z)
- EML2 (EMAP like 2)
- ANKS1A (ankyrin repeat and sterile alpha motif domain containing 1A)
- PTPN6 (protein tyrosine phosphatase non-receptor type 6)
- HSPA1B (heat shock protein family A (Hsp70) member 1B)
- PRRC2A (proline rich coiled-coil 2A)
- PEA15 (proliferation and apoptosis adaptor protein 15)
- KCTD12 (potassium channel tetramerization domain containing 12)
- MAD2L1 (mitotic arrest deficient 2 like 1)
- DLGAP5 (DLG associated protein 5)
- EEF1E1 (eukaryotic translation elongation factor 1 epsilon 1)
- SNX2 (sorting nexin 2)
- MRPS31 (mitochondrial ribosomal protein S31)
- NPAT (nuclear protein, coactivator of histone transcription)
- ANO10 (anoctamin 10)
- GINS2 (GINS complex subunit 2)
- STK16 (serine/threonine kinase 16)
- RAB3IL1 (RAB3A interacting protein like 1)
- AP2A2 (adaptor related protein complex 2 subunit alpha 2)
- HIRA (histone cell cycle regulator)
- LAMP1 (lysosome associated membrane protein 1)
- IFIT5 (interferon induced protein with tetratricopeptide repeats 5)
- PIP5K1A (phosphatidylinositol-4-phosphate 5-kinase type 1 alpha)
- FKBP1A (FKBP prolyl isomerase 1A)
- NEK2 (NIMA related kinase 2)
- SNRNP70 (small nuclear ribonucleoprotein U1 subunit 70)
- GEMIN2 (gem nuclear organelle associated protein 2)
- AURKA (aurora kinase A)
- MELK (maternal embryonic leucine zipper kinase)
- PLVAP (plasmalemma vesicle associated protein)
- CDK1 (cyclin dependent kinase 1)
- CGRRF1 (cell growth regulator with ring finger domain 1)
- SF3B1 (splicing factor 3b subunit 1)
- TMPRSS6 (transmembrane serine protease 6)
- HTATSF1 (HIV-1 Tat specific factor 1)
- DESI1 (desumoylating isopeptidase 1)
- IGLJ3 (immunoglobulin lambda joining 3)
- MKI67 (marker of proliferation Ki-67)
- CCNE2 (cyclin E2)
- MARCHF8 (membrane associated ring-CH-type finger 8)
- ECHDC3 (enoyl-CoA hydratase domain containing 3)
- IPO8 (importin 8)
- BARX2 (BARX homeobox 2)
- CREM (cAMP responsive element modulator)
- INPP5D (inositol polyphosphate-5-phosphatase D)
- HJURP (Holliday junction recognition protein)
- CHMP5 (charged multivesicular body protein 5)
- GIMAP5 (GTPase, IMAP family member 5)
- APOL6 (apolipoprotein L6)
- LARP1 (La ribonucleoprotein 1, translational regulator)
- ASPM (assembly factor for spindle microtubules)
- PRC1 (protein regulator of cytokinesis 1)
- LDLRAD4 (low density lipoprotein receptor class A domain containing 4)
- CSF1 (colony stimulating factor 1)
- ADCY9 (adenylate cyclase 9)

Signature: Breast_Xu08_112genes
Table 2: Genes in the identified prognostic signature. For each probe set the first column lists the subset of the eighty pairs which contain it. The pairs are ordered from 1 to 80 by their scores. Copied/Paste from Table 2 in body of manuscript
